tail
Caenorhabditis elegans, WormEnrichr library Anatomy AutoRIF

Set type: genes linked to the term through PubMed papers that mention both

Genes (34):
apn-1, atn-1, avr-14, avr-15, bus-8, cdc-25.2, cdk-1, cil-7, cyb-3, cyd-1, cyl-1, daf-1, dbl-1, dpy-5, egl-5, glc-1, nfm-1, nlp-12, nlp-3, nrde-3, pat-3, pat-4, pat-6, srb-6, tln-1,
unc-112, unc-38, unc-49, unc-54, unc-95, unc-97, unc-98, wee-1.3, xpa-1
